vesicle membrane
Homo sapiens, Harmonizome dataset GO Cellular Component Annotations 2015

The lipid bilayer surrounding any membrane-bounded vesicle in the cell. (Gene Ontology, GO_0012506)

Link: http://amigo.geneontology.org/amigo/term/GO:0012506
Set type: cellular component

Genes (381):
ABCA3, ABCC4, ACP3, ADAM8, AGTRAP, AHNAK2, ANKRD27, ANXA3, ANXA4, ANXA7, AP1B1, AP1G1, AP1M1, AP1M2, AP1S1, AP1S2, AP1S3, AP2A1, AP2A2, AP2B1, AP2M1, AP2S1, AP3B1, AP3B2, AP3M1,
AP3M2, AP3S1, AP3S2, APOB, APPBP2, APPL1, AQP2, AQP6, ARFGAP1, ARHGAP21, ARRB1, ASPSCR1, ATP10B, ATP6V0A1, ATP6V0A2, ATP6V0A4, ATP6V0B, ATP6V0C, ATP6V0D1, ATP6V0D2, ATP6V0E1, ATP6V0E2, ATP8A1, ATP8B3, B2M,
BACE1, BAIAP2L2, BSG, C2CD5, CA4, CACNG2, CACNG3, CACNG4, CACNG8, CADPS, CADPS2, CALY, CAMK2A, CAMK2B, CAMK2D, CAMK2G, CAMKV, CAV1, CAV2, CD163, CD207, CD36, CD63, CD74, CD9,
CDC50A, CEMIP, CFTR, CHGA, CHMP4A, CLCA1, CLCN3, CLIC4, CLIP1, CLTA, CLTC, CNGA2, CNGA4, CNGB1, COLEC12, CORO1A, CPE, CSPG5, CUZD1, CYBA, CYBB, DAB2, DBH, DBNL, DCT,
DENND1A, DENND4C, DLG4, DMBT1, DNAJC5, DNM2, DRD4, DTNBP1, DYSF, ECE2, ENTPD7, EXOC3, FCGR1A, FCGR1BP, FLOT2, FMN2, FNDC3A, FZD2, FZD4, FZD5, FZD6, GABARAPL1, GAD1, GAD2, GIPC1,
GJA1, GOSR2, GPER1, GPR143, GPR161, GPRC5A, GPRC5B, GPRC5C, GRB2, GRIA1, GRIA2, GRIA3, GRIA4, HBEGF, HIP1, HIP1R, HLA-DPA1, HLA-DPB1, HLA-DQA2, HLA-DQB1, HLA-DQB2, HLA-DRA, HLA-DRB1, HLA-DRB3, HLA-DRB4,
HLA-DRB5, HLA-E, HLA-F, HLA-G, HRG, HSPA8, HTT, ICA1, IFT88, IL15RA, INPP5B, IRGM, ITGA2B, ITGB3, ITM2B, ITPR1, IZUMO1, KCNJ4, KCNQ1, KDELR1, KIF1B, KIFC3, LAMP1, LAMP2, LAMP3,
LAMP5, LDLR, LMAN1, LNPEP, LRIG3, LRP1, MARCHF1, MARCHF11, MARCHF3, MARCHF8, MARCO, MCFD2, MDM2, MSR1, MYO5B, MYO6, MYOF, N4BP3, NCK1, NCK2, NOS3, NOSTRIN, NPC1L1, NSG2, OCA2,
OCRL, PACSIN1, PACSIN2, PCSK4, PDE6D, PECAM1, PHLDA1, PI4KA, PICK1, PKD1, PLA1A, PLA2G4D, PTCH1, PTPRN2, RAB10, RAB11A, RAB11B, RAB11FIP1, RAB11FIP2, RAB11FIP5, RAB13, RAB14, RAB20, RAB21, RAB22A,
RAB23, RAB26, RAB27A, RAB27B, RAB31, RAB32, RAB34, RAB37, RAB38, RAB39A, RAB3A, RAB3B, RAB3C, RAB3D, RAB43, RAB5A, RAB7A, RAB7B, RAB8A, RAB8B, RAB9A, RAB9B, RALA, RASSF9, RHBG,
RHO, RILP, RND2, RNF144A, ROR2, RPH3AL, RPS27A, SAR1B, SAYSD1, SCAMP1, SCAP, SCARB1, SCARF1, SCG3, SCGN, SEC13, SEC23A, SEC23IP, SEC24A, SEC24B, SEC24C, SEC24D, SEC31A, SEC31B, SELP,
SERPINA5, SFN, SH3GL2, SH3KBP1, SLC11A1, SLC17A7, SLC18A1, SLC18A2, SLC18A3, SLC26A6, SLC2A4, SLC2A8, SLC30A5, SLC30A8, SLC32A1, SLC45A2, SLC5A6, SMAGP, SMO, SNAPIN, SNCA, SNTB2, SNX15, SNX17, SNX18,
SNX19, SNX21, SNX22, SNX24, SNX33, SNX5, SNX7, SNX9, SPACA1, SPACA3, SPARC, SPIRE1, SPIRE2, SPPL2A, SPPL2B, SPPL3, SPRED2, SREBF1, SREBF2, SRI, STAB1, STAB2, STING1, STX17, STXBP5,
SUN1, SYCN, SYPL1, SYT1, SYT2, SYT9, SYTL4, TAOK2, TBC1D4, TCIRG1, TEKT3, TEX101, TH, TLR1, TLR6, TMED10, TMED2, TMEM67, TNK2, TOR1A, TRAF2, TRIM72, TYR, TYRP1, UBA52,
UBB, UBC, ULK1, ULK2, USO1, VAMP1, VAMP2, VAMP3, VAMP5, VAMP7, VAMP8, VOPP1, VTI1A, VTI1B, WAS, WASL, WHAMM, WLS, WNT5A, YKT6, YWHAB, YWHAE, YWHAG, YWHAH, YWHAQ,
YWHAZ, ZDHHC13, ZDHHC17, ZDHHC8, ZG16, ZNRF2
